# OSR2

Organism: Homo sapiens
Source: miEAA, NPInter mature

microRNAs (57):
hsa-miR-106b-3p, hsa-miR-7-2-3p, hsa-miR-3155a, hsa-miR-27b-3p, hsa-miR-330-3p, hsa-miR-324-3p, hsa-miR-188-3p, hsa-miR-587, hsa-miR-577, hsa-miR-516a-3p, hsa-miR-519d-3p, hsa-miR-373-3p, hsa-miR-2115-3p, hsa-miR-20b-3p, hsa-miR-548o-3p, hsa-miR-1323, hsa-miR-520d-3p, hsa-miR-152-3p, hsa-miR-516b-3p, hsa-miR-1276, hsa-miR-4263, hsa-miR-302d-3p, hsa-miR-520a-3p, hsa-miR-135b-3p, hsa-miR-186-3p,
hsa-miR-136-3p, hsa-miR-519a-3p, hsa-miR-7-1-3p, hsa-miR-302e, hsa-miR-148b-3p, hsa-miR-520e-3p, hsa-miR-20a-3p, hsa-miR-4282, hsa-miR-519b-3p, hsa-miR-513a-3p, hsa-miR-548b-3p, hsa-miR-548m, hsa-miR-520c-3p, hsa-miR-17-3p, hsa-miR-135a-5p, hsa-miR-302b-3p, hsa-miR-148a-3p, hsa-miR-1245a, hsa-miR-302c-3p, hsa-miR-519c-3p, hsa-miR-302a-3p, hsa-miR-548u, hsa-miR-106a-3p, hsa-miR-3065-3p, hsa-miR-372-3p,
hsa-miR-3163, hsa-miR-548d-3p, hsa-miR-29b-2-5p, hsa-miR-520b-3p, hsa-miR-1303, hsa-miR-526b-3p, hsa-miR-93-3p
